response to exogenous dsrna
Homo sapiens, Harmonizome dataset GO Biological Process Annotations 2015

Any process that results in a change in state or activity of a cell or an organism (in terms of movement, secretion, enzyme production, gene expression, etc.) as a result of an exogenous double-stranded RNA stimulus. (Gene Ontology, GO_0043330)

Link: http://amigo.geneontology.org/amigo/term/GO:0043330
Set type: biological process

Genes (39):
CARD9, CGAS, DDX1, DDX21, DHX36, IFIT1, IFNA10, IFNA14, IFNA16, IFNA17, IFNA21, IFNA4, IFNA5, IFNA6, IFNA7, IFNA8, IFNB1, IFNE, IFNK, IFNW1, IRAK3, IRF3, KCNJ8, MAPK1, MAPK3,
MAVS, MUL1, NFKBIA, NOD2, RALB, RFTN1, RFTN2, RIGI, RIPK2, SLC3A2, STAT1, STING1, TICAM1, TLR3
